TG(20:1(11Z)/20:4(5Z,8Z,11Z,14Z)/18:3(9Z,12Z,15Z))
Homo sapiens, Harmonizome dataset HMDB Metabolites of Enzymes

Link: http://www.hmdb.ca/metabolites/HMDB50673
Set type: metabolite
Association: protein-metabolite associations by manual literature curation
Measurement: association by literature curation

Genes (34):
APOA1, APOA4, APOA5, APOB, APOC3, APOE, CD36, CEL, CES1, CETP, CPT1A, CPT1B, CPT2, DGAT1, DGAT2, LIPA, LIPC, LIPE, LIPF, LIPG, LPL, MGLL, MOGAT1, MOGAT2, MOGAT3,
MTTP, P4HB, PLB1, PNLIP, PNLIPRP1, PNLIPRP2, PNPLA3, PNPLA4, SLC27A1
